Organism: Mus musculus
Source: Mouse Genome Informatics, Mammalian Phenotype annotations of single-gene genotypes

Genes whose perturbation gives this phenotype (16):
- Abcg5 (ATP binding cassette subfamily G member 5): Abcg5<tm1Plo>/Abcg5<tm1Plo> PMID:14699507
- Apoc2 (apolipoprotein C2): Apoc2<em1Arem>/Apoc2<em1Arem> PMID:26574515; Apoc2<em1Arem>/Apoc2<+> PMID:26574515; Apoc2<em2Arem>/Apoc2<em2Arem> PMID:26574515; 1 more
- Apoe (apolipoprotein E): Apoe<tm3(APOE*4)Mae>/Apoe<tm3(APOE*4)Mae> PMID:10359567
- C1qtnf2 (C1q and tumor necrosis factor related protein 2): C1qtnf2<tm1Lex>/C1qtnf2<tm1Lex> PMID:31439668
- Cav1 (caveolin 1, caveolae protein): Cav1<tm1Mls>/Cav1<tm1Mls> PMID:11739396
- Cd36 (CD36 molecule): Cd36<tm1Mfe>/Cd36<tm1Mfe> PMID:10383407
- Ces1g (carboxylesterase 1G): Ces1g<tm1Reli>/Ces1g<tm1Reli> PMID:22806626
- Col18a1 (collagen, type XVIII, alpha 1): Col18a1<tm1Hms>/Col18a1<tm1Hms> PMID:21085708
- Cyp27a1 (cytochrome P450, family 27, subfamily a, polypeptide 1): Cyp27a1<tm1Elt>/Cyp27a1<tm1Elt> PMID:11001949
- Dennd5b (DENN domain containing 5B): Dennd5b<em1Smgo>/Dennd5b<em1Smgo> PMID:30837651
- Echdc1 (enoyl Coenzyme A hydratase domain containing 1): Echdc1<em1(IMPC)J>/Echdc1<em1(IMPC)J> PMID:38417553
- Ldlr (low density lipoprotein receptor): Ldlr<tm1Her>/Ldlr<tm1Her> PMID:17960025
- Lpin1 (lipin 1): Lpin1<fld>/Lpin1<fld> PMID:18669885
- Lpl (lipoprotein lipase): Lpl<tm1Bres>/Lpl<+> PMID:8675619; Lpl<tm1Sem>/Lpl<+> PMID:7759497
- Lrp6 (low density lipoprotein receptor-related protein 6): Lrp6<tm1Arma>/Lrp6<tm1Arma> PMID:24506864
- Tra2b (transformer 2 beta): Tra2b<Gt(P142D08)Wrst>/Tra2b<+> PMID:21803291

Phenotype: increased circulating VLDL triglyceride level
higher than average concentration in the blood of very low density lipoprotein, which normally transports triglycerides from the intestine and liver to muscle and adipose tissue
Identifier: MP:0003975
Parent terms: is a increased circulating triglyceride level
